# Sarcoma_Sjgren03_35genes

Organism: Homo sapiens
Source: GeneSigDB
Tissue: Sarcoma
Study organism: Human
Platform: Custom cDNA Array
Source paper: PMID 12598313, Table41

Table 4. List of the 35 Genes with the Highest Expression Ratios in EMC Cases 7 and 8  Relative to the Myxoid Liposarcoma Reference Tumor *cDNA present in duplicate on the microarray filter.

Genes (28):
ATP5PF, ADRB2, POU6F1, SLC35G6, EIF5, DGKD, ABR, METAP2, AOC2, MIPEP, PEX13, HSF2, CYBB, DBP, SCG2, PPM1G, AANAT, SPINK2, CHST1, PPIB, GARS1, HLA-DMB, KCNN4, GSTM4, METTL1,
RELB, XRCC3, CHI3L1
